Organism: Xenopus tropicalis
Source: Alliance of Genome Resources disease annotations
Evidence codes: IEA electronic annotation

Associated genes (231):
- acvrl1: marker via orthology, IEA based on Acvrl1 (Rno)
- adamts1: marker via orthology, IEA based on Adamts1 (Rno)
- adamts4: marker via orthology, IEA based on Adamts4 (Rno)
- adarb1: implicated via orthology, IEA based on Adarb1 (Rno)
- agt: marker via orthology, IEA based on Agt (Rno)
- ahr: implicated via orthology, IEA based on Ahr (Rno)
- aifm1: marker via orthology, IEA based on Aifm1 (Rno)
- ank1 (ankyrin 1): marker via orthology, IEA based on Ank1 (Rno)
- ank2: marker via orthology, IEA based on Ank2 (Rno)
- apoe: marker via orthology, IEA based on Apoe (Rno)
- aqp4: marker via orthology, IEA based on Aqp4 (Rno)
- atf2: implicated via orthology, IEA based on Atf2 (Rno)
- atp5f1b: marker via orthology, IEA based on Atp5f1b (Rno)
- axin2: marker via orthology, IEA based on Axin2 (Rno)
- bace1: marker via orthology, IEA based on Bace1 (Rno)
- bax: marker via orthology, IEA based on Bax (Rno)
- bcl2: marker via orthology, IEA based on Bcl2 (Rno)
- bcl2l2: implicated via orthology, IEA based on BCL2L2 (Hsa) | marker via orthology, IEA based on Bcl2l2 (Rno)
- bdnf: implicated via orthology, IEA based on Bdnf (Rno)
- bnip3: marker via orthology, IEA based on Bnip3 (Rno)
- c3: marker via orthology, IEA based on C3 (Rno)
- cab39: marker via orthology, IEA based on Cab39 (Rno)
- camk2a: marker via orthology, IEA based on Camk2a (Rno)
- casp10: marker via orthology, IEA based on Casp8 (Rno)
- casp3.2 (caspase 3, gene 2): implicated via orthology, IEA based on Casp3 (Rno)
- casp7: marker via orthology, IEA based on Casp7 (Rno)
- casp8: marker via orthology, IEA based on Casp8 (Rno)
- casp9: marker via orthology, IEA based on Casp9 (Rno)
- cav1: marker via orthology, IEA based on Cav1 (Rno)
- cbl (Cbl proto-oncogene, E3 ubiquitin protein ligase): implicated via orthology, IEA based on Cbl (Rno)
- ccl20: implicated via orthology, IEA based on Ccl20 (Rno)
- ccl20.2: implicated via orthology, IEA based on Ccl20 (Rno)
- ccl20a: implicated via orthology, IEA based on Ccl20 (Rno)
- ccnh: marker via orthology, IEA based on Ccnh (Rno)
- ccr6: marker via orthology, IEA based on Ccr6 (Rno)
- cdk5: marker via orthology, IEA based on Cdk5 (Rno)
- cebpa: marker via orthology, IEA based on Cebpa (Rno)
- chka: marker via orthology, IEA based on Chka (Rno)
- cldn5: marker via orthology, IEA based on Cldn5 (Rno)
- creb1: implicated via orthology, IEA based on Creb1 (Rno)
- crem: marker via orthology, IEA based on Crem (Rno)
- csf3: implicated via orthology, IEA based on CSF3 (Hsa)
- cxcl12: marker via orthology, IEA based on Cxcl12 (Rno)
- daxx: implicated via orthology, IEA based on Daxx (Rno)
- dbn1: marker via orthology, IEA based on Dbn1 (Rno)
- dffb: marker via orthology, IEA based on Dffb (Rno)
- dll4: marker via orthology, IEA based on Dll4 (Rno)
- dusp1: marker via orthology, IEA based on Dusp1 (Rno)
- dusp16: marker via orthology, IEA based on Dusp16 (Rno)
- eed: implicated via orthology, IEA based on Eed (Rno)
- eif2s1: marker via orthology, IEA based on Eif2s1 (Rno)
- elk1: marker via orthology, IEA based on Elk1 (Rno)
- entpd1: marker via orthology, IEA based on Entpd1 (Rno)
- ep300: marker via orthology, IEA based on Ep300 (Rno)
- epo: marker via orthology, IEA based on Epo (Rno) | implicated via orthology, IEA based on EPO (Hsa)
- ercc1: marker via orthology, IEA based on ERCC1 (Hsa)
- ercc6 (excision repair cross-complementation group 6): marker via orthology, IEA based on Ercc6 (Rno)
- esr1: implicated via orthology, IEA based on Esr1 (Rno)
- esr2: implicated via orthology, IEA based on Esr2 (Rno)
- f11r: marker via orthology, IEA based on F11r (Rno)
- f12 (coagulation factor 12 (Hageman factor)): implicated via orthology, IEA based on F12 (Hsa)
- fadd: marker via orthology, IEA based on Fadd (Rno)
- fas: implicated via orthology, IEA based on Fas (Rno)
- fgfr1: marker via orthology, IEA based on Fgfr1 (Rno)
- fgfr2: marker via orthology, IEA based on Fgfr2 (Rno)
- fmr1: marker via orthology, IEA based on Fmr1 (Rno)
- frx1l (FMR1 autosomal homolog 1): marker via orthology, IEA based on Fmr1 (Rno)
- fto: marker via orthology, IEA based on Fto (Rno)
- g6pd: implicated via orthology, IEA based on G6pd (Rno)
- gad1 (glutamate decarboxylase 1): marker via orthology, IEA based on Gad1 (Rno)
- gad2: marker via orthology, IEA based on Gad2 (Rno)
- gch1: implicated via orthology, IEA based on Gch1 (Rno)
- ghsr: marker via orthology, IEA based on Ghsr (Rno)
- gja1: marker via orthology, IEA based on Gja1 (Rno)
- gjb2: marker via orthology, IEA based on Gjb6 (Rno)
- glrx: marker via orthology, IEA based on Glrx (Rno)
- got1: implicated via orthology, IEA based on GOT1 (Hsa), Got1 (Rno)
- gpx3: marker via orthology, IEA based on GPX3 (Hsa)
- grin2a: implicated via orthology, IEA based on Grin2a (Rno)
- grin2b: marker via orthology, IEA based on Grin2b (Rno) | implicated via orthology, IEA based on Grin2b (Rno)
- gsr: implicated via orthology, IEA based on Gsr (Rno)
- h2ac16: implicated via orthology, IEA based on H2ax (Rno)
- h2ax: implicated via orthology, IEA based on H2ax (Rno)
- h2ax.2: implicated via orthology, IEA based on H2ax (Rno)
- hdac5: marker via orthology, IEA based on Hdac5 (Rno)
- hif1a: marker via orthology, IEA based on Hif1a (Rno)
- hnrnpa2b1: marker via orthology, IEA based on Hnrnpa2b1 (Rno)
- hnrnpab: implicated via orthology, IEA based on Hnrnpab (Rno)
- hrh2 (histamine receptor H2): marker via orthology, IEA based on Hrh2 (Rno)
- hsf1: marker via orthology, IEA based on Hsf1 (Rno)
- hspa5: marker via orthology, IEA based on Hspa5 (Rno)
- hspa8: marker via orthology, IEA based on Hspa8 (Rno)
- hspb1: marker via orthology, IEA based on Hspb1 (Rno)
- htra2: implicated via orthology, IEA based on Htra2 (Rno)
- htt: marker via orthology, IEA based on Htt (Rno)
- igf1: marker via orthology, IEA based on Igf1 (Rno)
- ikbkb: marker via orthology, IEA based on Ikbkb (Rno)
- il10 (interleukin 10): implicated via orthology, IEA based on Il10 (Rno)
- il1b: implicated via orthology, IEA based on Il1b (Rno)
- ireb2: marker via orthology, IEA based on Ireb2 (Rno)
- itgb3: marker via orthology, IEA based on Itgb3 (Rno)
- itpr1: marker via orthology, IEA based on Itpr1 (Rno)
- jak1: marker via orthology, IEA based on Jak1 (Rno)
- jak2: implicated via orthology, IEA based on Jak2 (Rno)
- jund: marker via orthology, IEA based on Jund (Rno)
- kcnj10: marker via orthology, IEA based on Kcnj10 (Rno)
- kcnk2: marker via orthology, IEA based on Kcnk2 (Rno)
- kdm1a: marker via orthology, IEA based on Kdm1a (Rno)
- kmt2a: implicated via orthology, IEA based on Kmt2a (Rno)
- lmna: implicated via orthology, IEA based on Lmna (Rno)
- LOC100485927 (toll-like receptor 2 type-2): marker via orthology, IEA based on Tlr2 (Rno)
- LOC100487834: marker via orthology, IEA based on Aqp4 (Rno)
- LOC100488960: marker via orthology, IEA based on Mt1a (Rno), Mt2 (Rno)
- LOC100491668: marker via orthology, IEA based on Eif2s1 (Rno)
- LOC100491968: marker via orthology, IEA based on C3 (Rno)
- LOC100492134: marker via orthology, IEA based on C3 (Rno)
- LOC100492966: marker via orthology, IEA based on C3 (Rno)
- LOC100494743: marker via orthology, IEA based on Icam1 (Rno)
- LOC100494903: marker via orthology, IEA based on Icam1 (Rno)
- LOC100497762: marker via orthology, IEA based on C3 (Rno)
- LOC100497914 (complement C3): marker via orthology, IEA based on C3 (Rno)
- LOC101732468: marker via orthology, IEA based on Havcr2 (Rno)
- LOC101734099: marker via orthology, IEA based on C3 (Rno)
- LOC105946938: implicated via orthology, IEA based on Il1b (Rno)
- LOC108644500: marker via orthology, IEA based on Icam1 (Rno)
- LOC108646250: marker via orthology, IEA based on C3 (Rno)
- LOC116408033: implicated via orthology, IEA based on Ifnb1 (Rno)
- lpar1: implicated via orthology, IEA based on Lpar1 (Rno)
- ltbp1: marker via orthology, IEA based on Ltbp1 (Rno)
- ltc4s: implicated via orthology, IEA based on LTC4S (Hsa)
- ltc4s.2: implicated via orthology, IEA based on LTC4S (Hsa)
- madd: marker via orthology, IEA based on Madd (Rno)
- map2k4: implicated via orthology, IEA based on Map2k4 (Rno)
- map4k1: implicated via orthology, IEA based on Map4k1 (Rno)
- mbd1: marker via orthology, IEA based on Mbd1 (Rno)
- mbd2: marker via orthology, IEA based on Mbd2 (Rno)
- mbd3: marker via orthology, IEA based on Mbd3 (Rno)
- mbp (myelin basic protein): marker via orthology, IEA based on Mbp (Rno)
- mcfd2: marker via orthology, IEA based on Mcfd2 (Rno)
- mdm2 (MDM2 proto-oncogene): implicated via orthology, IEA based on Mdm2 (Rno)
- mecp2 (methyl-CpG binding protein 2): marker via orthology, IEA based on Mecp2 (Rno)
- mff: implicated via orthology, IEA based on Mff (Rno)
- mfn2: marker via orthology, IEA based on Mfn2 (Rno)
- MGC89056: marker via orthology, IEA based on Ocln (Rno)
- mmp2: implicated via orthology, IEA based on Mmp2 (Rno)
- mmp9.2: implicated via orthology, IEA based on Mmp9 (Rno)
- mrtfa: marker via orthology, IEA based on Mrtfa (Rno)
- mt3: marker via orthology, IEA based on Mt1a (Rno), Mt3 (Rno)
- mtor: marker via orthology, IEA based on Mtor (Rno)
- myb: marker via orthology, IEA based on Myb (Rno)
- nampt: implicated via orthology, IEA based on NAMPT (Hsa), Nampt (Rno)
- nefh (neurofilament heavy chain): marker via orthology, IEA based on Nefh (Rno)
- nefl: marker via orthology, IEA based on Nefl (Rno)
- nefm: marker via orthology, IEA based on Nefm (Rno)
- nf1: marker via orthology, IEA based on Nf1 (Rno)
- nfkb1: marker via orthology, IEA based on Nfkb1 (Rno)
- ngb: marker via orthology, IEA based on Ngb (Rno)
- ngfr: marker via orthology, IEA based on Ngfr (Rno)
- nos1: implicated via orthology, IEA based on Nos1 (Rno)
- nos3: marker via orthology, IEA based on Nos3 (Rno)
- notch1: marker via orthology, IEA based on Notch1 (Rno)
- nox1: implicated via orthology, IEA based on Nox1 (Rno)
- nqo1: marker via orthology, IEA based on Nqo1 (Rno)
- nrg1: implicated via orthology, IEA based on NRG1 (Hsa)
- nrp1: marker via orthology, IEA based on Nrp1 (Rno)
- nrxn1: marker via orthology, IEA based on Nrxn1 (Rno)
- ntrk2: marker via orthology, IEA based on Ntrk2 (Rno)
- ocln: marker via orthology, IEA based on Ocln (Rno)
- ogg1: marker via orthology, IEA based on Ogg1 (Rno)
- opa1: implicated via orthology, IEA based on Opa1 (Rno)
- optn: marker via orthology, IEA based on Optn (Rno)
- parp1: implicated via orthology, IEA based on Parp1 (Rno)
- pawr: marker via orthology, IEA based on Pawr (Rno)
- pax6: marker via orthology, IEA based on Pax6 (Rno)
- pcna: marker via orthology, IEA based on Pcna (Rno)
- pde4d: marker via orthology, IEA based on Pde4d (Rno)
- pdyn: marker via orthology, IEA based on Pdyn (Rno)
- plat (plasminogen activator, tissue): marker via orthology, IEA based on Plat (Rno)
- plxnd1: implicated via orthology, IEA based on Plxnd1 (Rno)
- pparg: implicated via orthology, IEA based on Pparg (Rno)
- ppp1r15b: marker via orthology, IEA based on Ppp1r15a (Rno)
- ppp1r9a: implicated via orthology, IEA based on Ppp1r9a (Rno)
- ppp2r5e: marker via orthology, IEA based on Ppp2r5e (Rno)
- prtn3: implicated via orthology, IEA based on Elane (Rno)
- ptafr: marker via orthology, IEA based on Ptafr (Rno)
- pten: marker via orthology, IEA based on Pten (Rno)
- ptgds: marker via orthology, IEA based on Lcn2 (Rno)
- ptger2: marker via orthology, IEA based on Ptger2 (Rno)
- ptger4: marker via orthology, IEA based on Ptger4 (Rno)
- ptgis (prostaglandin I2 (prostacyclin) synthase): implicated via orthology, IEA based on Ptgis (Rno)
- ptn: marker via orthology, IEA based on Ptn (Rno)
- ptpn13 (protein tyrosine phosphatase non-receptor type 13): marker via orthology, IEA based on Ptpn13 (Rno)
- ptpn5: marker via orthology, IEA based on Ptpn5 (Rno)
- rack1: implicated via orthology, IEA based on Rack1 (Rno)
- robo1: marker via orthology, IEA based on Robo1 (Rno)
- robo2: marker via orthology, IEA based on Robo2 (Rno)
- robo4: marker via orthology, IEA based on Robo4 (Rno)
- rps6: implicated via orthology, IEA based on Rps6 (Rno)
- sema3e (semaphorin 3E): marker via orthology, IEA based on Sema3e (Rno)
- serpine1 (serpin peptidase inhibitor, clade E (nexin, plasminogen activator inhibitor type 1), member 1): implicated via orthology, IEA based on Serpine1 (Rno)
- serpinf1: implicated via orthology, IEA based on SERPINF1 (Hsa)
- sgk1: marker via orthology, IEA based on Sgk1 (Rno)
- shh: marker via orthology, IEA based on Shh (Rno)
- sin3a: implicated via orthology, IEA based on Sin3a (Rno)
- sirt6: marker via orthology, IEA based on Sirt6 (Rno)
- slc12a2: marker via orthology, IEA based on Slc12a2 (Rno)
- slc17a6 (solute carrier family 17 member 6): marker via orthology, IEA based on Slc17a6 (Rno)
- slc17a7: marker via orthology, IEA based on Slc17a7 (Rno)
- slc17a8: marker via orthology, IEA based on Slc17a8 (Rno)
- slit2: marker via orthology, IEA based on Slit2 (Rno)
- smpd3: implicated via orthology, IEA based on Smpd3 (Rno)
- socs1: marker via orthology, IEA based on Socs1 (Rno)
- sod1: implicated via orthology, IEA based on SOD1 (Hsa)
- sod2: marker via orthology, IEA based on Sod2 (Rno)
- sox2: marker via orthology, IEA based on Sox2 (Rno)
- stat3: implicated via orthology, IEA based on Stat3 (Rno)
- stat3.2: implicated via orthology, IEA based on Stat3 (Rno)
- tert: implicated via orthology, IEA based on Tert (Rno)
- tia1: marker via orthology, IEA based on Tia1 (Rno)
- tial1 (TIA1 cytotoxic granule-associated RNA binding protein-like 1): marker via orthology, IEA based on Tial1 (Rno)
- tlr2: marker via orthology, IEA based on Tlr2 (Rno)
- tnf: implicated via orthology, IEA based on Tnf (Rno)
- tnfrsf1a: marker via orthology, IEA based on Tnfrsf1a (Rno)
- trpc6: implicated via orthology, IEA based on Trpc6 (Rno)
- trpm2: marker via orthology, IEA based on Trpm2 (Rno)
- ucp2: implicated via orthology, IEA based on Ucp2 (Rno)
- vwf: implicated via orthology, IEA based on Vwf (Rno)
- wnk1: marker via orthology, IEA based on Wnk1 (Rno)
- wnk2 (WNK lysine deficient protein kinase 2): marker via orthology, IEA based on Wnk2 (Rno)
- wnk4: marker via orthology, IEA based on Wnk4 (Rno)
- xrcc1: marker via orthology, IEA based on Xrcc1 (Rno)

Disease: transient cerebral ischemia
A brain ischemia that is characterized by ischemia of brief duration and without resultant tissue death.
Identifier: DOID:224
Synonyms: anterior circulation transient ischemic attack; Brain Stem Ischemia, Transient; Brain Stem Transient Ischemic Attack; Brainstem Transient Ischemic Attack; Brain TIA; Carotid Circulation Transient Ischemic Attack
Parent terms: is a brain ischemia; is a Reperfusion Injury
